# KQ759573.1

Organism: Gallus gallus
Source: miEAA, miRBase Chromosomes mature

microRNAs (1):
gga-miR-12287-5p
